HP_DRUSEN
Homo sapiens, MSigDB 2026.2.Hs, Human Phenotype Ontology

Drusen. Drusen (singular, 'druse') are tiny yellow or white accumulations of extracellular material (lipofuscin) that build up in the Bruch membrane of the eye. [https://orcid.org/0000-0001-8727-6592]

Exact source: HP:0011510

Members (132):
- RP1L1 (RP1 like 1)
- MERTK (MER proto-oncogene, tyrosine kinase)
- MFRP (membrane frizzled-related protein)
- IFT88 (intraflagellar transport 88)
- FSD1L (fibronectin type III and SPRY domain containing 1 like)
- TM2D3 (TM2 domain containing 3)
- RP9 (RP9 pre-mRNA splicing factor)
- UNC119 (unc-119 lipid binding chaperone)
- C1QTNF5 (C1q and TNF related 5)
- CFHR1 (complement factor H related 1)
- KLHL7 (kelch like family member 7)
- SEMA4A (semaphorin 4A)
- IFT172 (intraflagellar transport 172)
- ABCC6 (ATP binding cassette subfamily C member 6)
- PRPF8 (pre-mRNA processing factor 8)
- IMPG2 (interphotoreceptor matrix proteoglycan 2)
- PROM1 (prominin 1)
- PRCD (photoreceptor disc component)
- TOPORS (TOP1 binding arginine/serine rich protein, E3 ubiquitin ligase)
- RPE65 (retinoid isomerohydrolase RPE65)
- HMCN1 (hemicentin 1)
- AIPL1 (AIP like 1 HSP90 co-chaperone)
- GDF6 (growth differentiation factor 6)
- RNU4-2 (RNA, U4 small nuclear 2)
- OFD1 (OFD1 centriole and centriolar satellite protein)
- RNU6-2 (RNA, U6 small nuclear 2)
- CRB1 (crumbs cell polarity complex component 1)
- XYLT1 (xylosyltransferase 1)
- IQCB1 (IQ motif containing B1)
- CLRN1 (clarin 1)
- SLC7A14 (solute carrier family 7 member 14)
- ZNF408 (zinc finger protein 408)
- IMPDH1 (inosine monophosphate dehydrogenase 1)
- ESPN (espin)
- CC2D2A (coiled-coil and C2 domain containing 2A)
- SPATA7 (spermatogenesis associated 7)
- ARL3 (ARF like GTPase 3)
- IFT140 (intraflagellar transport 140)
- TTC8 (tetratricopeptide repeat domain 8)
- KCNJ13 (potassium inwardly rectifying channel subfamily J member 13)
- ABCA4 (ATP binding cassette subfamily A member 4)
- SNRNP200 (small nuclear ribonucleoprotein U5 subunit 200)
- PRPF6 (pre-mRNA processing factor 6)
- NEK2 (NIMA related kinase 2)
- PRPH2 (peripherin 2)
- KIZ (kizuna centrosomal protein)
- PRPF4 (pre-mRNA splicing tri-snRNP complex factor PRPF4)
- RDH12 (retinol dehydrogenase 12)
- NRL (neural retina leucine zipper)
- TUBB4B (tubulin beta 4B class IVb)
- CFAP418 (cilia and flagella associated protein 418)
- PDE6A (phosphodiesterase 6A)
- SAXO6 (stabilizer of axonemal microtubules 6)
- GUCA1A (guanylate cyclase activator 1A)
- FAM161A (FAM161 centrosomal protein A)
- ARL6 (ARF like GTPase 6)
- COQ8B (coenzyme Q8B)
- GUCY2D (guanylate cyclase 2D, retinal)
- RNU6-9 (RNA, U6 small nuclear 9)
- EFEMP1 (EGF-like fibulin extracellular matrix protein 1)
- RHO (rhodopsin)
- AHR (aryl hydrocarbon receptor)
- PCARE (photoreceptor cilium actin regulator)
- CNGA1 (cyclic nucleotide gated channel subunit alpha 1)
- GUCA1B (guanylate cyclase activator 1B)
- REEP6 (receptor accessory protein 6)
- RLBP1 (retinaldehyde binding protein 1)
- CNGB1 (cyclic nucleotide gated channel subunit beta 1)
- AGBL5 (AGBL carboxypeptidase 5)
- OTX2 (orthodenticle homeobox 2)
- IMPG1 (interphotoreceptor matrix proteoglycan 1)
- IDH3A (isocitrate dehydrogenase (NAD(+)) 3 catalytic subunit alpha)
- CFHR3 (complement factor H related 3)
- LCA5 (lebercilin LCA5)
- LRAT (lecithin retinol acyltransferase)
- CABP4 (calcium binding protein 4)
- IFT43 (intraflagellar transport 43)
- APOE (apolipoprotein E)
- BBS1 (Bardet-Biedl syndrome 1)
- SCAPER (S-phase cyclin A associated protein in the ER)
- CEP290 (centrosomal protein 290)
- TMEM98 (transmembrane protein 98)
- TMEM216 (transmembrane protein 216)
- RNU6-8 (RNA, U6 small nuclear 8)
- RGR (retinal G protein coupled receptor)
- RBP3 (retinol binding protein 3)
- HKDC1 (hexokinase domain containing 1)
- FBLN5 (fibulin 5)
- CERKL (CERK like autophagy regulator)
- DHDDS (dehydrodolichyl diphosphate synthase subunit)
- ROM1 (retinal outer segment membrane protein 1)
- RD3 (RD3 regulator of GUCY2D)
- MAK (male germ cell associated kinase)
- USP45 (ubiquitin specific peptidase 45)
- PRPF31 (pre-mRNA processing factor 31)
- RP2 (RP2 activator of ARL3 GTPase)
- ARHGEF18 (Rho/Rac guanine nucleotide exchange factor 18)
- RPGRIP1 (RPGR interacting protein 1)
- FSCN2 (fascin actin-bundling protein 2, retinal)
- PRPF3 (pre-mRNA processing factor 3)
- CFI (complement factor I)
- PDE6G (phosphodiesterase 6G)
- RP1 (RP1 axonemal microtubule associated)
- ALMS1 (ALMS1 centrosome and basal body associated protein)
- CDHR1 (cadherin related family member 1)
- RNU6-1 (RNA, U6 small nuclear 1)
- SAG (S-antigen visual arrestin)
- CRX (cone-rod homeobox)
- EYS (EGF-like photoreceptor maintenance factor)
- HGSNAT (heparan-alpha-glucosaminide N-acetyltransferase)
- TUB (TUB bipartite transcription factor)
- ZNF513 (zinc finger protein 513)
- NR2E3 (nuclear receptor subfamily 2 group E member 3)
- CFAP20 (cilia and flagella associated protein 20)
- IDH3B (isocitrate dehydrogenase (NAD(+)) 3 non-catalytic subunit beta)
- ARL2BP (ARF like GTPase 2 binding protein)
- PDE6B (phosphodiesterase 6B)
- NMNAT1 (nicotinamide nucleotide adenylyltransferase 1)
- BBS2 (Bardet-Biedl syndrome 2)
- AHI1 (Abelson helper integration site 1)
- PCYT1A (phosphate cytidylyltransferase 1A, choline)
- CA4 (carbonic anhydrase 4)
- RPGR (retinitis pigmentosa GTPase regulator)
- CFH (complement factor H)
- TULP1 (TUB like protein 1)
- POMGNT1 (protein O-linked mannose N-acetylglucosaminyltransferase 1 (beta 1,2-))
- CTNNA1 (catenin alpha 1)
- XYLT2 (xylosyltransferase 2)
- KIAA1549 (KIAA1549)
- DHX38 (DEAH-box helicase 38)
- USH2A (usherin)
- BEST1 (bestrophin 1)
